omega-amidase activity (GO:0050152)
Homo sapiens, miEAA, GO Annotations indirect mature

microRNAs (1):
- hsa-miR-320a-3p
